# distal medullary amacrine neuron Dm1

Organism: Drosophila melanogaster
Source: Alliance of Genome Resources curated wild-type expression

Distal medullary wide-field amacrine neuron whose cell body is located in the anterior region of the cell body rind of the medulla. It branches extensively at the distal surface of the medulla forming a moderately broad arbor with each branch making a distinctive bouton-like terminal in the region between M1 and M2 (in the same sublayer as Dm18, and more proximal than Dm9 and Dm10 in M1), from which short, fine terminal branches project (Morante and Desplan, 2008; Fischbach and Dittrich, 1989). The arbor varies in shape between cells, covering around 20-30 columns, but with these areas overlapping. The size of the terminals of Dm1 is smaller than those of Dm18. There are around 40 Dm1 neurons per hemisphere. They are glutamatergic (Davis et al., 2020).

Genes expressed here (2):
- DIP-alpha (Dpr-interacting protein alpha): (adult stage, in situ reporter) PMID:30467080
- ey (eyeless): (adult stage, in situ reporter) PMID:18403201

Identifier: FBbt:00003768
Synonyms: Dm1
Parent terms: is a distal medullary amacrine neuron; is a Notch OFF hemilineage secondary neuron; is a adult glutamatergic neuron
